GO0060438 trachea development
Mus musculus, miEAA, miRWalk GO mature

microRNAs (4):
mmu-miR-106b-5p, mmu-miR-17-5p, mmu-miR-20a-5p, mmu-miR-425-5p
